growing cell tip
Saccharomyces cerevisiae S288C, Gene Ontology annotations

The region at either end of the longest axis of a cylindrical or elongated cell, where polarized growth occurs.

Identifier: GO:0035838
Synonyms: growing cell end
Parent terms: is a site of polarized growth; is a cell tip
Child terms with annotated genes: plasma membrane of growing cell tip (1)
Aspect: cellular component
Evidence codes: IBA biological aspect of ancestor

Genes annotated directly (3):
- DCV1 (Dcv1p): is active in, IBA
- RIM9 (Rim9p): is active in, IBA
- TOS7 (Tos7p): is active in, IBA

Further genes annotated to more specific terms (1):
RAX2
